Organism: Homo sapiens
Source: miEAA, NPInter mature

microRNAs (72):
- hsa-miR-330-3p
- hsa-miR-877-3p
- hsa-miR-188-3p
- hsa-miR-340-3p
- hsa-miR-329-3p
- hsa-miR-410-3p
- hsa-miR-144-3p
- hsa-miR-524-3p
- hsa-miR-5195-3p
- hsa-miR-607
- hsa-miR-152-3p
- hsa-miR-6866-3p
- hsa-miR-23b-3p
- hsa-miR-129-1-3p
- hsa-miR-513a-3p
- hsa-miR-1305
- hsa-miR-616-3p
- hsa-miR-577
- hsa-miR-744-3p
- hsa-miR-1323
- hsa-miR-495-3p
- hsa-miR-623
- hsa-miR-5688
- hsa-miR-7-2-3p
- hsa-miR-499a-3p
- hsa-miR-411-3p
- hsa-miR-3200-3p
- hsa-miR-548o-3p
- hsa-miR-381-3p
- hsa-miR-1236-3p
- hsa-miR-568
- hsa-miR-33a-3p
- hsa-miR-651-5p
- hsa-miR-362-3p
- hsa-miR-548c-3p
- hsa-miR-211-5p
- hsa-miR-200a-3p
- hsa-miR-889-3p
- hsa-miR-141-3p
- hsa-miR-938
- hsa-miR-199a-5p
- hsa-miR-142-3p
- hsa-miR-199b-5p
- hsa-miR-16-2-3p
- hsa-miR-501-3p
- hsa-miR-520d-3p
- hsa-miR-369-3p
- hsa-miR-374a-3p
- hsa-miR-204-5p
- hsa-miR-145-3p
- hsa-miR-3163
- hsa-miR-129-2-3p
- hsa-miR-4312
- hsa-miR-373-3p
- hsa-miR-214-5p
- hsa-miR-466
- hsa-miR-217-5p
- hsa-miR-548l
- hsa-miR-200b-3p
- hsa-miR-302a-3p
- hsa-miR-4287
- hsa-miR-633
- hsa-miR-300
- hsa-miR-1283
- hsa-miR-195-3p
- hsa-miR-1284
- hsa-miR-23a-3p
- hsa-miR-494-3p
- hsa-miR-130a-3p
- hsa-miR-570-3p
- hsa-miR-491-3p
- hsa-miR-374b-3p

microRNA set: TMEM39A
